Phenotype: inviable elongated cell with fragmented nucleus and mitotic cell cycle arrest in interphase
Species: Schizosaccharomyces pombe
Database: PomBase single-locus phenotype annotations
Description: A cell morphology phenotype in which a vegetative cell is inviable and elongated, has a nucleus that is broken into multiple small fragments, and progression through the mitotic cell cycle is arrested in interphase. The cell contains no septum.
Identifier: FYPO:0004197
Synonyms: elongated inviable cell with fragmented nucleus and mitotic cell cycle arrest in interphase during vegetative growth; elongated inviable vegetative cell with fragmented nucleus and mitotic cell cycle arrest in interphase; inviable elongated mononucleate aseptate vegetative cell with fragmented nucleus and cell cycle arrest in mitotic interphase; inviable elongated vegetative cell with fragmented nucleus and mitotic cell cycle arrest in interphase; inviable elongated vegetative cell with fragmented nucleus and mitotic interphase arrest; lethal; elongated vegetative cell with fragmented nucleus and mitotic cell cycle arrest in interphase
Parent terms: is a inviable elongated cell with mitotic cell cycle arrest in interphase; is a inviable elongated vegetative cell with fragmented nucleus
Child terms with annotated genes: inviable elongated cell with fragmented nucleus and mitotic cell cycle arrest in interphase during cellular response to UV (1)

Genes whose perturbation gives this phenotype (2):
- nse2 (Smc5-6 complex non-SMC SUMO ligase subunit Nse2): nse2-1 (unknown, Not assayed or wild type, microscopy) PMID:12966087
- nse1 (Smc5-6 complex ubiquitin-protein ligase E3 subunit Nse1): nse1-1 (unknown, Not assayed or wild type, microscopy) PMID:12966087

Further genes annotated to more specific terms (1):
pds5
